GO term: steroid binding
Species: Macaca mulatta
Database: Gene Ontology annotations
Description: Binding to a steroid, any of a large group of substances that have in common a ring system based on 1,2-cyclopentanoperhydrophenanthrene.
Identifier: GO:0005496
Parent terms: is a lipid binding
Child terms with annotated genes: vitamin D binding (3); sterol binding (57); lithocholic acid binding (1); chenodeoxycholic acid binding (1); estradiol binding (1); steroid hormone binding (4)
Aspect: molecular function
Evidence codes: IBA biological aspect of ancestor; IEA electronic annotation; ISS sequence or structural similarity

Genes annotated directly (3):
- ESR1 (estrogen receptor 1): enables, IEA; ISS
- ESR2 (estrogen receptor 2): enables, IEA; ISS
- GPER1 (G protein-coupled estrogen receptor 1): enables, IBA; IEA; ISS

Genes annotated directly: enables, IEA (9):
AR, ESRRA, ESRRB, ESRRG, HSD17B1, NR3C1, PGR, SERPINA6, UGT1A1

Genes annotated directly: enables, IBA (4):
HSD11B1, PAQR7, PAQR8, SHBG

Further genes annotated to more specific terms (62):
OSBPL10, SCP2, SOAT2, CYP2R1, SIDT1, RORC, STING1, ERLIN1, SMO, STARD3NL, OSBPL7, STARD3, VDAC1, GC, GPR183, APOA1, TMEM97, STARD4, SCAP, MINAR2, INSIG1, OSBP2, SLC38A9, SOAT1, SYP,
OSBPL1A, RORA, OSBPL11, GRAMD1B, TSPO2, PTCH1, APOD, OSBPL2, ATP1A1, CETP, OSBPL8, NPC1L1, VMA12, GRAMD1C, OSBP, INSIG2, STAR, OSBPL3, NPC1, STARD5, GPR155, PMP2, OSBPL6, SULT2B1, VDR,
APOA2, NFE2L1, NR1H4, GPR141, OSBPL5, CD81, VDAC2, ANXA6, OSBPL9, GRAMD1A, NPC2, SCARB2
